biotin carboxylase activity
Canis lupus familiaris, Gene Ontology annotations

Catalysis of the reaction: ATP + biotin-carboxyl-carrier protein + CO2 = ADP + phosphate + carboxybiotin-carboxyl-carrier protein.

Identifier: GO:0004075
Parent terms: is a ligase activity, forming carbon-nitrogen bonds
Aspect: molecular function
Evidence codes: IEA electronic annotation

Genes annotated directly: enables, IEA (5):
ACACA, ACACB, MCCC1, PC, PCCA
